Organism: Saccharomyces cerevisiae S288C
Source: Gene Ontology annotations
Aspect: biological process
Evidence codes: IBA biological aspect of ancestor; IEA electronic annotation; IMP mutant phenotype; RCA reviewed computational analysis

Genes annotated directly (8):
- NQM1 (sedoheptulose-7-phosphate:D-glyceraldehyde-3-phosphate transaldolase NQM1): involved in, IEA
- RKI1 (ribose-5-phosphate isomerase RKI1): involved in, IMP PMID:8929392; IEA; RCA
- RPE1 (ribulose-phosphate 3-epimerase RPE1): involved in, IMP PMID:8929392; IEA; RCA
- SOL1 (Sol1p): involved in, IEA
- SOL2 (Sol2p): involved in, IEA
- TAL1 (sedoheptulose-7-phosphate:D-glyceraldehyde-3-phosphate transaldolase TAL1): involved in, IMP PMID:8299150; IEA; RCA
- TKL1 (transketolase TKL1): involved in, IMP PMID:8299150; IBA; IEA; RCA
- TKL2 (transketolase TKL2): involved in, IMP PMID:7916691; IBA; IEA; RCA

Genes annotated directly: involved in, IEA; RCA (5):
- ZWF1 (glucose-6-phosphate dehydrogenase)
- GND2 (phosphogluconate dehydrogenase (decarboxylating) GND2)
- GND1 (phosphogluconate dehydrogenase (decarboxylating) GND1)
- SOL3 (6-phosphogluconolactonase SOL3)
- SOL4 (6-phosphogluconolactonase SOL4)

GO term: pentose-phosphate shunt
The metabolic process in which glucose-6-phosphate is oxidized to form carbon dioxide (CO2) and ribulose 5-phosphate, coupled to reduction of NADP+ to NADPH; ribulose 5-P then enters a series of reactions that can yield biosynthetic precursors (ribose-5-phosphate and erythrose-4-phosphate) and glycolytic intermediates (fructose-6-phosphate and glyceraldehyde-3-phosphate).
Identifier: GO:0006098
Synonyms: hexose monophosphate pathway; pentose phosphate pathway; pentose phosphate shunt; pentose-phosphate pathway
Parent terms: is a NADPH regeneration; is a glucose 6-phosphate metabolic process
Child terms with annotated genes: pentose-phosphate shunt, oxidative branch (7); pentose-phosphate shunt, non-oxidative branch (6)
